GO term: cytoplasm protein quality control
Species: Arabidopsis thaliana
Database: Gene Ontology annotations
Description: The chemical reactions and pathways resulting in the breakdown of misfolded proteins in the cytoplasm, which are either targeted to cytoplasmic proteasomes for degradation or protected by chaperones to shield thermosensitive proteins from degradation until conditions allow disaggregation and refolding.
Identifier: GO:0140455
Parent terms: is a protein quality control for misfolded or incompletely synthesized proteins
Child terms with annotated genes: cytoplasm protein quality control by the ubiquitin-proteasome system (2)
Aspect: biological process
Evidence codes: IBA biological aspect of ancestor

Genes annotated directly (1):
- BIG (auxin transport protein (BIG)): involved in, IBA

Further genes annotated to more specific terms (2):
- BAG1 (BCL-2-associated athanogene 1)
- AT1G26800 (RING/U-box superfamily protein)
